# Natural killer T(NKT) cell, Salivary gland

Organism: Homo sapiens
Source: CellMarker 2.0
Tissue: Salivary gland
Condition: normal

Marker genes (1):
- CD3: experiment (PMID 34594326)

Papers: NKp33 Receptor Upregulation in Salivary Glands of Sjögren's Syndrome Characterizes Ectopic Lymphoid Structures and Is Restricted by Rituximab Treatment. Frontiers in immunology 2021 (PMID 34594326)
